Organism: Mus musculus
Source: miEAA, miRPathDB GO Biological process mature

microRNAs (2):
- mmu-miR-133a-3p
- mmu-miR-133b-3p

microRNA set: axis specification
